Organism: Homo sapiens
Source: miEAA, miRPathDB GO Biological process mature

microRNAs (1):
- hsa-miR-34a-5p

microRNA set: myoblast fusion
